Organism: Sus scrofa
Source: Gene Ontology annotations
Aspect: biological process
Evidence codes: ISS sequence or structural similarity

Genes annotated directly (1):
- SMYD2 (SET and MYND domain containing 2): involved in, ISS

GO term: peptidyl-lysine monomethylation
The methylation of peptidyl-lysine to form peptidyl-N6-methyl-L-lysine.
Identifier: GO:0018026
Parent terms: is a peptidyl-lysine methylation
